Organism: Homo sapiens
Source: Enrichr library Tissue Protein Expression from ProteomicsDB
Set type: proteins with high abundance in a cell line or tissue by mass spectrometry
Resource: https://www.proteomicsdb.org/

Genes (301):
ADAM19, ADAMTS18, ADGRG2, AFF4, AHDC1, ALAS2, ANGPT1, ANGPT2, ANKRD26, AQP3, ARID3B, ARMH4, ART4, ASXL2, ATF6B, ATG9B, B3GALT5, BBX, BCL2L10, BLTP1, BLTP3B, BRCA1, C10orf71, C12orf60, C5orf46,
CACNA1C, CASP8AP2, CBLN1, CBLN4, CCDC13, CCDC17, CCL16, CCL5, CCP110, CCPG1, CD200, CD200R1, CD28, CDC50B, CDKL1, CEBPE, CENPH, CEP152, CEP44, CFAP184, CFAP53, CHAF1A, CHAF1B, CHD7, CHFR,
CHRDL2, CISD3, CLEC11A, CLSPN, COL11A2, COL25A1, COL4A4, COLEC10, CPLX2, CPNE4, CREB3L3, CRHBP, CSF3, CSTPP1, CYP26C1, CYP2C19, DCDC1, DCP1B, DEFB114, DENND2C, DENND4A, DESI2, DMKN, DNAJC28, DOT1L,
DPEP2, DPPA2, DYNC1I1, DYNC2I2, EBF4, ECM2, ECRG4, ELAPOR2, ELL, ELOA2, EMCN, EPB41L4A, EPC1, EPHA1, EPHA4, ERCC6, ERCC8, ESRRB, FAM47B, FAM53A, FAM76B, FANCD2, FASTK, FAT2, FBXL6,
FBXO28, FCAMR, FGFR4, FLT4, FOXA2, FSD1, FST, GDF2, GFRA3, GHRH, GLP1R, GLYCTK, GPATCH8, GPC5, GPM6B, GRM6, HAS1, HAUS6, HECA, HERC5, HERPUD2, HIVEP1, HNRNPCL1, HOXC13, HS2ST1,
HSPA7, ICAM5, IFRD2, IFT70B, IGDCC4, IL13RA1, IL4R, INSYN2A, JMJD1C, JUNB, KCNQ4, KLHL24, KLHL7, LALBA, LAMP3, LCA5L, LGI1, LIFR, LILRA2, LILRA4, LINC00473, LIPG, LOXL3, LPAR3, LRIG1,
LRP12, LRRC28, LRRN4, MACIR, MAP3K12, MAP3K13, MARK1, MASTL, MEGF10, MIS18BP1, MNMIP1, MRPL34, MRPL51, MYH7B, MYL7, MYPOP, MYT1L, NCOR1, NDE1, NEU3, NFIL3, NKX2-5, NKX6-2, NOTCH3, NOTCH4,
NTRK2, NTS, OIT3, OR51B4, P2RX1, PAGE4, PAK3, PCDHA13, PDCD2, PEAR1, PF4V1, PHACTR4, PHF12, PHYHIPL, PINX1, PIWIL2, PLD4, PM20D1, PMEL, PNLDC1, POLI, POLQ, PPP2R2C, PPP2R3A, PPP4R4,
PRSS1, PRSS2, PSKH2, PWWP2A, PWWP2B, RAB11FIP2, RAB3C, RAD54B, RASL11B, RBL2, RC3H2, RFWD3, RGS12, RGS19, RHOH, RLBP1, RMND5A, RNF17, RPAP2, RSBN1L, RUFY4, S100PBP, S1PR2, SALL2, SBSPON,
SCARF1, SCN10A, SCUBE1, SDS, SERPINA11, SETDB1, SFTPD, SH3TC1, SHF, SIX4, SIX5, SLC17A7, SLC25A33, SLC25A48, SLC6A20, SLC9C1, SLCO3A1, SLFN12, SNAP47, SNED1, SNTN, SOBP, SOX6, SPTY2D1, SSTR3,
STARD8, STYXL2, SYT4, TAF6, TBX3, TENT5D, TERB1, TESK1, TEX14, THSD7B, TIE1, TLL2, TMEM25, TMEM81, TMOD4, TMPRSS15, TNFRSF10C, TNFRSF21, TOX2, TREML2, TRIM15, TRNP1, TSR2, TTBK1, UIMC1,
ULK2, VANGL1, VAX2, VEGFC, VN1R17P, WEE2, YBX2, ZBTB1, ZHX1, ZMAT4, ZNF23, ZNF33A, ZNF385A, ZNF394, ZNF526, ZNF594, ZNF599, ZNF607, ZNF654, ZNF658B, ZNF804B, ZNF823, ZNF836, ZNF891, ZNHIT6,
ZSCAN29

Gene set: serum
